# gga-miR-101-2-5p

Organism: Gallus gallus
Source: miRDB v6.0
Method: targets predicted by MirTarget, scored from 50 to 100; a score above 80 is most likely real

Predicted targets, score 80 to 90 (78):
ADRA2C, ANGPT2, APOB, ARHGEF26, ATP1B1, ATP4B, AUH, BRSK1, C21orf91, CALHM2, CD36, CEP135, CTXN3, CWC22, ENO4, ENTREP2, EOGT, EPC1, FAM105A, FAM133B, FAR1, FDX1, FREM2, FUBP1, GABPA,
GNB4, GPIHBP1, GRB14, GTF3C5, IDE, IKBKE, IL17REL, IRAK4, KIAA0930, KIF15, KLF6, LAPTM4B, LMO2, LRRK2, MARCHF7, MARK3, MLLT3, NCBP3, NF1, NPAS3, NUP58, OC90, PCDH18, PDZD11, PENK,
PLEKHB2, PM20D1, RASA1, RBM18, RHOT1, RND3, RORA, SERINC5, SLC12A2, SLC1A2, SLC7A11, SLC9A3, SMAP1, SNAP23, SPICE1, ST8SIA2, STK17B, SYNE3, TFDP2, TM9SF3, TMEM161B, TSHZ2, XYLT1, ZBTB38, ZBTB43,
ZBTB46, ZDHHC6, ZNF365

Predicted targets, score 90 to 100 (29):
AGPAT3, AIG1, CHRM3, DNAJB4, DPY30, E2F7, FGA, INO80, IPO7, IQSEC1, JAK2, MBNL2, NEU4, PELI3, RBM20, RRAS, SLC4A10, SP3, SRGAP2, SRM, STK26, SYP, TBC1D15, THSD7A, TSHZ3,
UBE2D3, YWHAE, ZDHHC17, ZNF488

Transcript models since retired from RefSeq, score 80 or more (94):
XM_015293130, XM_416117, XM_015289728, XM_015295738, XM_015278765, XM_015279011, XM_422176, XM_015274407, XM_015296607, XM_015280559, XM_015285251, XM_015286609, XM_015280061, XM_004937002, XM_015282219, XM_015299067, XM_015296610, XM_015284813, XM_015285253, XM_015286994, XM_015274396, XM_015285252, XM_015285813, XM_015274443, XM_015276882,
XM_015278887, XM_015289727, XM_015274440, XM_015297811, XM_015275131, XM_015280558, XM_015280060, XM_417330, XM_015278889, XM_015293464, XM_015286605, XM_422601, XM_015279442, XM_015296612, XM_015279885, XM_015293455, XM_015289393, XM_015274431, XM_015274392, XM_015293465, XM_015286809, XM_004949410, XM_015280557, XM_418499, XM_004939175,
XM_015286603, XM_015299146, XM_015286995, XM_015274411, XM_015286604, XM_015274425, XM_015276975, XM_015280560, XM_015291508, XM_015298426, XM_015296439, XM_015274385, XM_015286389, XM_419890, XM_015284814, XM_015299972, XM_015288976, XM_015276973, XM_015288442, XM_015274382, XM_015278050, XM_015286602, XM_015279884, XM_015280562, XM_015299971,
XM_015279443, XM_419593, XM_015278888, XM_015286606, XM_015286808, XM_015286992, XM_015286601, XM_015286990, XM_015274401, XM_015278051, XM_015290176, XM_416756, XM_015299973, XM_015274436, XM_015286410, XM_015286152, XM_015299064, XM_015299066, XM_015281576
